mitotic cell cycle phase transition
Candidozyma auris, Gene Ontology annotations

The cell cycle process by which a cell commits to entering the next mitotic cell cycle phase.

Identifier: GO:0044772
Parent terms: is a cell cycle phase transition; is a mitotic cell cycle process
Child terms with annotated genes: G1/S transition of mitotic cell cycle (3); G2/M transition of mitotic cell cycle (1)
Aspect: biological process
Evidence codes: IEA electronic annotation

Genes annotated directly (2):
- B9J08_004162: acts upstream of or within, IEA
- B9J08_003856: acts upstream of or within, IEA

Further genes annotated to more specific terms (3):
- B9J08_002497
- B9J08_002912
- B9J08_005013
